Organism: Homo sapiens
Source: Harmonizome dataset DisGeNET Gene-Disease Associations
Set type: disease
Association: gene-disease associations curated from genetic association studies
Measurement: genetic association by data aggregation from genome-wide association and other genetic association studies

Genes (103):
- ACE (angiotensin I converting enzyme)
- ADIPOQ (adiponectin, C1Q and collagen domain containing)
- ADRB3 (adrenoceptor beta 3)
- AGTR2 (angiotensin II receptor type 2)
- AKR1C3 (aldo-keto reductase family 1 member C3)
- AMH (anti-Mullerian hormone)
- AOPEP (aminopeptidase O (putative))
- APOA1 (apolipoprotein A1)
- AQP9 (aquaporin 9)
- AR (androgen receptor)
- AZGP1 (alpha-2-glycoprotein 1, zinc-binding)
- BMP15 (bone morphogenetic protein 15)
- BMP4 (bone morphogenetic protein 4)
- BMPR2 (bone morphogenetic protein receptor type 2)
- BRD2 (bromodomain containing 2)
- CCHCR1 (coiled-coil alpha-helical rod protein 1)
- CD36 (CD36 molecule (CD36 blood group))
- CFTR (CF transmembrane conductance regulator)
- CGA (glycoprotein hormones, alpha polypeptide)
- CGB3 (chorionic gonadotropin subunit beta 3)
- CGB5 (chorionic gonadotropin subunit beta 5)
- CGB8 (chorionic gonadotropin subunit beta 8)
- CMKLR2 (chemerin chemokine-like receptor 2)
- CRHBP (corticotropin releasing hormone binding protein)
- CRP (C-reactive protein)
- CYP11A1 (cytochrome P450 family 11 subfamily A member 1)
- CYP17A1 (cytochrome P450 family 17 subfamily A member 1)
- CYP19A1 (cytochrome P450 family 19 subfamily A member 1)
- CYP21A2 (cytochrome P450 family 21 subfamily A member 2)
- CYP2B6 (cytochrome P450 family 2 subfamily B member 6)
- DBP (D-box binding PAR bZIP transcription factor)
- DENND1A (DENN domain containing 1A)
- FABP4 (fatty acid binding protein 4)
- FAT1 (FAT atypical cadherin 1)
- FEM1A (fem-1 homolog A)
- FOS (Fos proto-oncogene, AP-1 transcription factor subunit)
- FOXL2 (forkhead box L2)
- FSHR (follicle stimulating hormone receptor)
- FTO (FTO alpha-ketoglutarate dependent dioxygenase)
- GABPA (GA binding protein transcription factor subunit alpha)
- GATA1 (GATA binding protein 1)
- GDF9 (growth differentiation factor 9)
- GH1 (growth hormone 1)
- H6PD (hexose-6-phosphate dehydrogenase/glucose 1-dehydrogenase)
- HDAC3 (histone deacetylase 3)
- HEY2 (hes related family bHLH transcription factor with YRPW motif 2)
- HSD11B1 (hydroxysteroid 11-beta dehydrogenase 1)
- HSD17B7 (hydroxysteroid 17-beta dehydrogenase 7)
- HSD3B2 (hydroxy-delta-5-steroid dehydrogenase, 3 beta- and steroid delta-isomerase 2)
- IARS1 (isoleucyl-tRNA synthetase 1)
- IGF1 (insulin like growth factor 1)
- IGF2 (insulin like growth factor 2)
- IL6 (interleukin 6)
- IL6R (interleukin 6 receptor)
- IL6ST (interleukin 6 cytokine family signal transducer)
- INSL3 (insulin like 3)
- INSR (insulin receptor)
- IRS1 (insulin receptor substrate 1)
- IRS2 (insulin receptor substrate 2)
- IRS4 (insulin receptor substrate 4)
- KLK3 (kallikrein related peptidase 3)
- LHCGR (luteinizing hormone/choriogonadotropin receptor)
- LPA (lipoprotein(a))
- LRPPRC (leucine rich pentatricopeptide repeat containing)
- MC4R (melanocortin 4 receptor)
- NAMPT (nicotinamide phosphoribosyltransferase)
- NCOR1 (nuclear receptor corepressor 1)
- NFE2L2 (NFE2 like bZIP transcription factor 2)
- NPPC (natriuretic peptide C)
- NPR2 (natriuretic peptide receptor 2)
- NR3C1 (nuclear receptor subfamily 3 group C member 1)
- PAPSS2 (3'-phosphoadenosine 5'-phosphosulfate synthase 2)
- PIK3CA (phosphatidylinositol-4,5-bisphosphate 3-kinase catalytic subunit alpha)
- PIK3CB (phosphatidylinositol-4,5-bisphosphate 3-kinase catalytic subunit beta)
- PIK3CD (phosphatidylinositol-4,5-bisphosphate 3-kinase catalytic subunit delta)
- PIK3CG (phosphatidylinositol-4,5-bisphosphate 3-kinase catalytic subunit gamma)
- POMC (proopiomelanocortin)
- PON1 (paraoxonase 1)
- PPARG (peroxisome proliferator activated receptor gamma)
- PTPA (protein phosphatase 2 phosphatase activator)
- PYCARD (PYD and CARD domain containing)
- RAD54B (RAD54 homolog B)
- RARRES2 (retinoic acid receptor responder 2)
- RASD1 (ras related dexamethasone induced 1)
- RETN (resistin)
- RNF6 (ring finger protein 6)
- SDC3 (syndecan 3)
- SELENBP1 (selenium binding protein 1)
- SHBG (sex hormone binding globulin)
- SIX5 (SIX homeobox 5)
- SOD1 (superoxide dismutase 1)
- SORBS1 (sorbin and SH3 domain containing 1)
- SOX9 (SRY-box transcription factor 9)
- STK11 (serine/threonine kinase 11)
- STS (steroid sulfatase)
- SULT2A1 (sulfotransferase family 2A member 1)
- TNF (tumor necrosis factor)
- TNFRSF1B (TNF receptor superfamily member 1B)
- UCP2 (uncoupling protein 2)
- UGT2B15 (UDP glucuronosyltransferase family 2 member B15)
- WNT4 (Wnt family member 4)
- WNT7A (Wnt family member 7A)
- WNT9A (Wnt family member 9A)

Gene set: Hyperandrogenism
Link: https://www.disgenet.org/browser/0/1/0/C1859995
